Organism: Schizosaccharomyces pombe
Source: Gene Ontology annotations
Aspect: biological process
Evidence codes: IBA biological aspect of ancestor; IEA electronic annotation

Genes annotated directly (3):
- sty1 (mitogen-activated protein kinase Sty1): involved in, IEA; IBA
- win1 (MAP kinase kinase kinase Win1): involved in, IEA
- wis4 (MAP kinase kinase kinase Wis4): involved in, IEA

Further genes annotated to more specific terms (3):
- mkh1 (MEK kinase (MEKK) Mkh1)
- pek1 (MAP kinase kinase Pek1)
- pmk1 (MAP kinase Pmk1)

GO term: stress-activated MAPK cascade
A MAPK cascade that starts with the activation of a stress-activated MAP kinase cascade.
Identifier: GO:0051403
Synonyms: stress-activated MAPK signaling pathway; stress-activated MAPK signalling pathway; stress-activated MAPKKK cascade; stress-activated MAPKKK signaling pathway; stress-activated MAPKKK signalling pathway
Parent terms: is a MAPK cascade; is a stress-activated protein kinase signaling cascade
Child terms with annotated genes: cell integrity MAPK cascade (3)
